Gene list: Stromal cell:Undefined
Species: Homo sapiens
Database: Enrichr library CellMarker Augmented 2021
Set type: marker genes of a cell type
Resource: http://biocc.hrbmu.edu.cn/CellMarker/

Genes (29):
BST1 CD34 ICAM1 ICAM2 ICAM3 ITGA4 ITGAV ITGB1 ITGB3 KIT LTBR MADCAM1 MME MMP1 MMP2 MMP9 PDGFRA PDGFRB PDPN PECAM1 PROM1 THY1 TIMP1 TIMP2 TLR1
TLR2 TLR3 TLR4 VCAM1
